Myotis bocagii: curated Gene Ontology annotations
Source: UniProt-GOA
Evidence codes: ISS sequence or structural similarity

mitochondrial inner membrane (cellular component, GO:0005743)
- MT-CYB (Cytochrome b): located in, ISS
